# cerebral cortex tangential migration

Organism: Homo sapiens
Source: Gene Ontology annotations
Aspect: biological process
Evidence codes: ISS sequence or structural similarity

The migration of cells in the cerebral cortex in which cells move orthogonally to the direction of radial migration and do not use radial glial cell processes as substrates for migration.

Genes annotated directly (2):
- RELN (reelin): involved in, ISS
- LHX6 (LIM homeobox 6): involved in, ISS

Further genes annotated to more specific terms (2):
ROBO1, SLIT2

Identifier: GO:0021800
Parent terms: is a cerebral cortex cell migration
Child terms with annotated genes: substrate-dependent cerebral cortex tangential migration (2)
